Organism: Arabidopsis thaliana
Source: miEAA, miRBase Cluster precursor

microRNAs (2):
ath-MIR5016, ath-MIR844

microRNA set: chr2 9919984 9942335
